# GDP phosphatase activity

Organism: Danio rerio
Source: Gene Ontology annotations
Aspect: molecular function
Evidence codes: IBA biological aspect of ancestor

Catalysis of the reaction: GDP + H2O = GMP + phosphate.

Genes annotated directly: enables, IBA (6):
- cant1b (calcium activated nucleotidase 1b)
- entpd2a.2 (ectonucleoside triphosphate diphosphohydrolase 2a, tandem duplicate 2)
- entpd2b (ectonucleoside triphosphate diphosphohydrolase 2b)
- entpd4 (ectonucleoside triphosphate diphosphohydrolase 4)
- entpd5a (ectonucleoside triphosphate diphosphohydrolase 5a)
- entpd8 (ectonucleoside triphosphate diphosphohydrolase 8)

Identifier: GO:0004382
Synonyms: guanosine diphosphatase activity; guanosine-diphosphatase activity
Parent terms: is a nucleoside diphosphate phosphatase activity
